# ubiquinone binding

Organism: Mus musculus
Source: Gene Ontology annotations
Aspect: molecular function
Evidence codes: IBA biological aspect of ancestor; IEA electronic annotation; ISO sequence orthology; ISS sequence or structural similarity

Binding to ubiquinone, a quinone derivative with a tail of isoprene units.

Genes annotated directly (7):
- mt-Nd4 (NADH dehydrogenase 4, mitochondrial): enables, IBA
- Sdhd (succinate dehydrogenase complex, subunit D, integral membrane protein): enables, ISS; IBA
- Coq10b (coenzyme Q10B): enables, IEA
- Sdhb (succinate dehydrogenase complex, subunit B, iron sulfur (Ip)): enables, ISS
- Dhodh (dihydroorotate dehydrogenase): enables, ISO
- Etfdh (electron transferring flavoprotein, dehydrogenase): enables, IEA; ISO
- Coq10a (coenzyme Q10A): enables, IEA

Identifier: GO:0048039
Synonyms: coenzyme Q binding
Parent terms: is a quinone binding
